Organism: Mus musculus
Source: Gene Ontology annotations
Aspect: molecular function
Evidence codes: IBA biological aspect of ancestor; IDA direct assay; IEA electronic annotation; IMP mutant phenotype; ISO sequence orthology; ISS sequence or structural similarity; TAS traceable author statement

Genes annotated directly (20):
- Capn3 (calpain 3): enables, IMP PMID:18676612
- Csrp3 (cysteine and glycine-rich protein 3): enables, IMP (occurs in papillary muscle of heart) PMID:12507422; IBA; IEA; ISO
- Dag1 (dystroglycan 1): enables, IEA; ISO
- Dmd (dystrophin, muscular dystrophy): enables, IEA; ISO
- Jph1 (junctophilin 1): enables, IMP PMID:12135771; IMP PMID:12729900
- Krt18 (keratin 18): enables, IMP PMID:31721615
- Krt19 (keratin 19): enables, IMP PMID:31721615; IEA; ISO
- Mybpc3 (myosin binding protein C, cardiac): enables, IBA; ISO
- Myh11 (myosin, heavy polypeptide 11, smooth muscle): enables, ISS; ISO
- Myl1 (myosin, light polypeptide 1): enables, ISS; IBA; IEA; ISO
- Myl2 (myosin, light polypeptide 2, regulatory, cardiac, slow): enables, ISS; IEA; ISO
- Myl6 (myosin, light polypeptide 6, alkali, smooth muscle and non-muscle): enables, TAS PMID:2304459; ISS; IBA; IEA; 1 more
- Myl6b (myosin, light polypeptide 6B): enables, TAS PMID:2304459; IBA
- Mylpf (myosin light chain, phosphorylatable, fast skeletal muscle): enables, IMP PMID:17356007
- Nexn (nexilin): enables, ISS; ISO
- Pdlim3 (PDZ and LIM domain 3): enables, IDA PMID:11238905; TAS PMID:11238905
- Plec (plectin): enables, ISO
- Synm (synemin, intermediate filament protein): enables, IEA; ISS; IBA; ISO
- Tcap (titin-cap): enables, IBA; IEA; ISO
- Ttn (titin): enables, ISO

Genes annotated directly: enables, IBA (7):
- Csrp1 (cysteine and glycine-rich protein 1)
- Csrp2 (cysteine and glycine-rich protein 2)
- Mybpc1 (myosin binding protein C, slow-type)
- Mybpc2 (myosin binding protein C, fast-type)
- Mybph (myosin binding protein H)
- Myom1 (myomesin 1)
- Myom3 (myomesin family, member 3)

GO term: structural constituent of muscle
The action of a molecule that contributes to the structural integrity of a muscle fiber.
Identifier: GO:0008307
Parent terms: is a structural molecule activity
